Organism: Homo sapiens
Source: GenCC gene-disease validity submissions

Genes (1):
- TRIM22 (tripartite motif containing 22): supportive (autosomal recessive, Orphanet) PMID:26836588 PMID:32463623

Disease: TRIM22-related inflammatory bowel disease
Identifier: MONDO:0035362
